SLC37A2 (Homo sapiens): relations recorded in MSigDB transcription factor motif sets

SLC37A2 has its expression controlled by CBFA2T2; CBFA2T3; ESRRA; POU1F1; RUNX1; SF1.